Organism: Homo sapiens
Source: TFLink, small- and large-scale evidence (part 1 of 3)

Targets (10152):
INHA, NDUFB11, IZUMO4, PGBD2, SPATC1, RRM2B, MAB21L4, ZNF419, NPRL2, MAP3K2, C16orf95, KIF16B, CTNNA1, ORC6, PHKG2, PRKAR1A, FAM107A, SMG9, FBXL18, AP3S2, FTCD, SERINC4, KSR1, ZNF18, STC2,
ZNF273, TRAFD1, HNRNPU, KLHL38, KIF9, STK33, FRMD1, RNF32, PPIH, ZNF652, MIR9-1HG, RSBN1, YOD1, ENGASE, CACNA1C, E2F1, ANKRD50, ZNF502, AIDA, GAS2L3, SACK1E, HEG1, PLD1, CCSAP, RRM2,
LEF1, NUP160, HAUS5, UBE2V1, EML1, SRRM5, P2RY8, CEMIP2, PLEKHA8, CISD1, PFDN6, LRPPRC, KCNG4, ENDOG, USP24, KCNIP2, AURKA, NSMCE1, SDR9C7, DPP3, SUN2, KIAA1143, ELAPOR1, TMEM128, NTF3,
STRN4, KCNQ4, MCM3AP, SPTAN1, MUC16, FAM3B, IRS4, ATP5IF1, CCDC192, TIAM1, DUS1L, TRIM24, TGM2, GON4L, PDIA3, APOA2, MGME1, PCBP4, LCN8, CC2D1B, MEFV, OTUD5, ATOSB, MYL6, TRAF2,
OSBP, PIGB, TAF5, CTTNBP2, SPON2, TIMM13, TXNDC17, HLA-DPA1, ARHGEF9, IKZF5, BMERB1, CATSPERZ, WASHC4, SEC61A2, RCL1, DNAJB11, SOAT1, MCF2L, STAG2, CLHC1, RNF224, ANKMY2, CCNL2, HERC4, MBD3L1,
LRRC23, UGGT1, HIRA, RPS6KB2, ADGRF1, UBE3A, PPM1B, ELMOD3, UQCC6, LIX1L, AVPI1, GNG3, ABCC2, RPS24, IMPA1, TSLIG1, NUCB2, IHO1, WAS, CCNJ, S100A6, PRAME, MXD4, G3BP2, MTHFR,
DNAJC1, DDX55, NXN, ARID3B, TEX28, KIAA1958, SYNGAP1, ATP6V1E1, ANKRD27, SLCO3A1, DLG4, SEC16A, GPR148, ARFGEF1, OTUD7A, GSE1, CAMKV, AXIN2, LETM1, DNAH14, SBNO1, TOR1A, DYRK3, TPST1, NABP1,
BOC, BBOF1, NAALADL2, PLEKHA1, ACTR3B, PIP4K2B, YTHDF3, LAYN, HERC1, SMPD4, ANKRD31, PKP3, CYP4F11, MITD1, C2orf15, ADGRE5, SRGAP2, RAD51D, MTF2, SS18L1, NAAA, MACC1, TMEM132D, EIF3E, GSDMD,
CD48, CHMP4B, PWP1, HSPA2, C5orf15, PYGL, HMCES, KLF13, GPER1, KASH5, ZNF432, C19orf25, NRL, TUBA1B, ANO4, HIP1, SUFU, CDC34, RBPJL, HSD17B8, KIF18A, DACT1, KHDRBS3, RNF24, ZNF304,
TTBK2, CAAP1, EIF2B5, FOSB, GJB3, TMEM150B, PPP1R3F, SLC4A1AP, FBXO11, ZEB1, SCN1A, ATXN3, CNPPD1, CPLX1, FAM107B, COA8, UTP20, MTMR14, TAPT1, PCDH9, SLC35D1, DHDDS, AMZ2, IRF8, TRAF3,
ANKRD24, NUMA1, KRTAP19-4, ACVR2B, SEC31A, SUMF1, QTRT2, SIRT7, PPP5C, LMF1, POLR2I, C19orf47, FAM13B, VPS33B, NPM1, VEZF1, THAP12, POLR2F, DDX6, SNORC, HEXA, STC1, ZSCAN32, TBC1D22A, THTPA,
PSMB7, VMP1, EIF4ENIF1, PPP1R2C, MARCHF9, ZBTB32, MRPL36, EXD1, DKK1, ARHGAP22, HDAC9, BANF1, AKAP13, DNAJB4, CDH1, ADARB1, NAPSA, MIOX, ZCCHC7, AGGF1, TGFBR2, TMCO1, HSPB9, HOXD3, FAM174C,
H2AC14, MCEMP1, RAVER1, STK35, ZNF853, MT-ATP8, SOX13, EIF4G1, GRIA2, ACIN1, PLCG2, SETD1A, LPP, CYP11B1, C8orf76, SLC27A1, ARPC5L, HADH, PSMB1, DFFA, SPAG4, PSEN1, SH3GLB2, GOLGA5, APPBP2,
NOL6, DNAJC7, H2BC21, KPNA3, LDB1, TM4SF1, FBXO4, SMG8, PTS, RPLP2, FAM178B, LMBR1L, ATAD2, SH2D5, KIF26B, RAD9B, WASHC2A, MASP1, CPSF7, TAFA4, LRRC20, PPP2R5B, COL22A1, CFL2, SGO2,
ZNF395, SLC39A13, SGCA, PEX5, SSBP4, ZNF830, SLC25A26, FYN, ANTXRL, DUS2, ATXN2L, C3orf85, DHX30, CHKB, CYP4F22, PDRG1, DMRT2, ANKFY1, BLK, UFSP1, ADCY3, UBE2I, FKBP14, SNRPD2, THBS2,
OSBPL2, NMRAL1, ATP11A, FLYWCH1, EPAS1, ZNF471, NUP107, SEZ6, KNDC1, SURF6, IFT20, AMER3, GOLGA3, ERG28, STEAP3, DDB1, TMEM222, CCDC9, GNPDA2, REXO4, GPBP1L1, GPX3, STAC, UTP3, POT1,
RRM1, TAF1C, CRY2, RAD23B, ZNF638, NR2C1, ZNF160, TMEM91, LRRC75B, POMT1, LMAN1L, CSTF2T, ZNF761, MRPS23, CYP1B1, RPL18, PDE9A, HACD3, PLD6, GOSR1, CEP72, CAV2, TSG101, LARP1B, DCTPP1,
IDH1, SHISA5, MACF1, GATA3, DPH6, RBM27, KLC4, DUSP28, SEPTIN11, SLC26A3, MEMO1, C8orf88, TEX261, MMAB, CADPS2, PRRC2A, CELSR3, DNAJC5G, NKAIN1, DLL1, SANBR, BET1L, KAZN, HLA-DMA, JOSD2,
PSMD6, NOA1, ADGRF4, TMEM184A, FGD5, ARB2A, DDI2, NUDT7, SFXN1, CPZ, EFHC1, RAB19, TTC12, NEFL, HDGF, PIM2, STAG3, ACSBG2, MOB3B, CETN1, CHMP6, PLK2, GGCX, SIGLEC6, GNAS,
ORMDL3, MEF2D, NAV2, REPS1, SEPTIN10, SLC18B1, SKIC8, LY6K, LAD1, EMX1, NBPF11, NFIX, SYPL1, RPS4Y1, UBE2B, FUZ, FRS3, PHB2, SELENOS, HPS4, ARHGAP30, DHX40, DHRS9, CELF5, TUBB2B,
EIF2AK1, GFRA1, TSR3, LRRFIP2, TIGD2, HACL2, STK38, FBXL20, H2BC14, TMEM44, MROH1, CSH2, CPNE5, SNN, COL4A2, SUMO3, GALNT10, PGM2L1, IFT70A, AP1G1, EFCAB11, MGAM2, DTX4, WAC, RPLP1,
USP8, NECAP1, POLR3H, GABPB1, RPS26, FH, MAU2, CDH23, DACT3, SPRYD4, CDIP1, PROKR1, KCNMB3, INO80E, ZNF280C, EPB42, TNPO3, GPR108, CSF2RB, DUSP18, PPP1CB, PTPN12, ZZEF1, SAP130, THOC1,
ZNF446, VSNL1, RGL4, GNL3, EFR3B, KDM5D, DIAPH3, CSRNP1, RPH3AL, ZNF189, ATP6V0C, ELK4, VCP, CDCA5, GSTT4, ERBB2, SCAMP2, HIPK1, PARN, PARP12, MPRIP, EPHA5, CREBRF, THAP7, DCLRE1A,
LRRC14B, IL6, FBXO2, ZNF17, PTPN13, ARHGEF12, ATP6AP2, RBM24, SYNDIG1, SLC25A46, HIRIP3, TAF1B, DSTN, ACTN1, ZNF662, CRYBG2, NFKBIL1, PPP2R5A, GRB10, ATP2A3, MOSPD3, TCAIM, SPART, LRRC8D, OCLN,
CETP, GPA33, TSEN15, LCNL1, FGD6, HSD11B1L, MATR3, DDX10, AK5, RAB5C, IQCH, POP7, NDFIP1, SLC36A4, NAA15, RAB14, MTMR9, CD300H, ZFP62, RASSF7, TRIP11, LTN1, SIX5, THOC3, CCT6B,
NRDE2, CHD5, NUP133, BCL2L1, GABRB3, PPP1R11, HIBCH, PCED1A, MDC1, RAB40C, USP53, ACAN, TTF1, CHEK2, TNFAIP2, CCDC107, PGP, WBP1L, FBXL16, RTF1, PLEKHF1, CIART, DIP2B, DBI, BMP7,
FOXN3, ANKRD54, MDGA2, ISG15, TCP11L2, NELFB, MIS18A, NOD1, SNRPA1, CNN1, DAAM1, CXCL2, SMDT1, MANEA, DCBLD1, AMER1, SMPD3, POLR2L, PYROXD2, SYNE2, CORO6, GPR21, KRTAP11-1, PDCD2, PGCKA1,
HMOX2, CCDC86, LASP1, GNMT, NDUFS7, RALB, PEX13, ARG2, CHCT1, FLNA, EWSR1, CCND1, QDPR, SRRD, CACUL1, KLHL32, MYBPHL, PPM1D, TYMP, PLA2G4C, AGAP1, FZD1, LRRC37A3, ZNF564, NCKAP5L,
DPP8, GPX4, KRT9, RAB9A, SLC51A, SPTBN5, C1orf21, SPTBN4, ORMDL1, MEF2B, PIK3R1, TBATA, DNAJB13, SC5D, MED26, ACP2, PRSS36, VKORC1L1, ZNRF3, APBB1, LRP6, UBE2E2, ZNF547, MADCAM1, COX7A2L,
MAML1, CHCHD10, FLII, RTCA, CFAP61, KRTAP12-2, CPSF1, OTUD3, HID1, FAM227A, IFI27L2, IFI30, ENTREP3, UFM1, TBC1D9, SELENOW, HNRNPM, ZNF337, MRPL43, ZSWIM7, IKZF1, GPATCH8, FSTL4, GALNT17, SMIM19,
HNRNPH1, ANKMY1, DISP2, HNRNPA3, XPO4, TMEM161B, TRPM4, KLF6, NDE1, DNAJC19, ZNF684, EMB, NME9, PBX1, CTSF, CRMP1, ATR, MSI2, ZNF276, LRRC1, ADH5, TOR4A, UQCRH, ADAP1, CHRM4,
SKA1, PATZ1, CCNC, PNPLA6, SRSF3, ACSS1, CRTAM, BRD4, LYRM9, NR5A2, HFE, MEGF8, SARAF, KHDRBS2, CHST1, GPR101, ADCYAP1R1, SCAP, CNOT4, NUDT11, NUSAP1, TBCB, GLIS2, CECR2, ZNF623,
CKS2, CFAP298-TCP10L, ZSCAN18, MYBPC1, FBXO33, MIDN, RAP1GDS1, RNF144A, ZNF521, HINT2, ERC1, H2AC6, CLIP4, CNOT8, PJA2, SLC1A2, THEM6, HEXIM2, PMPCA, FBXL12, PDF, RPL28, PPM1K, UBE2N, NUFIP2,
TXNDC12, IQCC, THNSL2, MAT2B, ATXN2, IGFBP7, TRAJ39, APOC2, MACROH2A1, RPS12, SLC25A45, RASL10A, RAB11FIP4, NEGR1, PIK3R5, PRKCE, SETD5, FAM13C, ZNF740, DTX3L, PRKAB2, ZNF213, EFCAB14, CAMK2B, MORC2,
ZNHIT6, CELF6, FPGS, MED19, ZNF319, CTNNB1, RSPH1, HNF4A, TAF12, SLCO5A1, NONO, HNRNPAB, MMACHC, FAU, HCN3, SKIL, LSM4, NOL10, SCAND1, F2, NGEF, KLHL41, MEX3C, SCRIB, COX6A2,
PRDM10, PTGES3L, NRBF2, RAB2B, RRP36, SNRPC, PITPNM1, PKD2L1, ATP5PO, CA11, PDE6G, GCNT3, TWNK, SLC22A2, DDHD1, MCL1, CAMK2G, COL8A2, CASKIN2, ATG16L1, AEBP1, ITGB1BP1, CNGA4, FAR1, PDPR,
RNF207, CCNT2, NEK8, TTC21A, SLC39A6, FAM185A, TMEM14B, UBE2Q1, DORIP1, GNLY, SUCLG2, PREB, SEM1, SYVN1, DZIP3, PLXNA1, DCUN1D4, RAB3C, STK10, ZNF785, DNAAF4, XRN1, TAOK1, ZBTB16, NVL,
POU2F1, LIN7A, UXS1, GGA3, RAPSN, GORASP2, THSD4, TMEM79, WNT2B, GCAT, CEP55, SLX9, GALNS, NWD1, VASN, GOLGA7B, BRAF, PCIF1, DMTF1, UBE2L6, MRPS15, PRPF3, POLR2E, SLC37A3, FSD1L,
MAP3K12, DDX54, CCZ1B, PLEKHG3, SPATS2, ORAI1, ZC3H3, COL9A3, INTS13, RASD2, ATF2, TCFL5, APC, BRAT1, METTL15, RMDN1, UNC79, RGS3, APH1A, TFEB, HMGB1, TMEM131L, CLEC16A, PRPF40A, ZNF248,
PEPD, ANPEP, MDM2, BLVRA, NLGN4X, CDC42EP4, SIDT1, UBE2C, CUEDC1, C15orf40, SURF1, UBAP2L, DGKE, CLPB, PITX2, PNP, SRD5A2, DUSP19, SYBU, AHDC1, AGRP, CDK5, EXOC8, HS1BP3, TMEM184C,
INHBE, RAD9A, NPB, GABBR2, POP4, IAH1, FAM120AOS, MGAT2, MCM9, TSPAN18, BBC3, CAPRIN1, CNGB1, MORF4L2, ZNF593, ACOT7, NEDD8-MDP1, ZNF318, SKAP2, ADAM23, ATG2A, SMURF2, NFE2L1, SLC38A8, CHODL,
DNAAF10, DCUN1D3, ATP6AP1L, SLC7A10, SEPTIN5, VAT1, UBQLN2, POLK, THNSL1, DBNL, HPRT1, APCDD1, PDIA2, CHD3, SKIC2, AQP1, SCFD1, PKNOX1, TMEM126B, TOP2B, RBM4, NUP155, HOXA9, ACTG1, DLG2,
DRC5, MPZL3, PLA2G6, IWS1, SMNDC1, SLC44A2, FREM1, MT-ND4, KLRG1, VPS26A, ERCC1, ZBTB14, MOSMO, EFHD1, SACK1A, GCFC2, MCM3, COX8A, PDE7A, MRPS2, CENPM, EPS15, VPS16, PCOLCE, SLC35H1,
MTAP, RPS6KA6, LTO1, ARPC4-TTLL3, TRAPPC10, NDRG4, MTARC1, MTO1, ABCC5, LDHAL6A, ZNF155, OSBPL6, MAZ, CA14, INTS1, GTF2H3, GLI4, NICN1, KDM8, ZNF579, CES2, SLC12A6, ZNF580, CANX, KCTD13,
FIBCD1, ZNF223, MARK3, MRPL45, XRN2, ZMYM5, ME1, TBXA2R, CD101, CXorf58, MTHFD2, IER3, SUMO2, TCF3, PNPLA3, C13orf46, PEX6, PCDH15, CCDC102B, TRIM34, GNAI3, SH3GL1, TRMT112, SLC7A5, NUP43,
TSNAXIP1, SEMA6A, ATP23, WNK4, CFL1, GPC1, CA12, EIF4E1B, LOXL3, ZSCAN31, RBBP6, BICD1, GRK6, SOBP, LGALS4, CUL9, RPL41, ANAPC10, ADAT1, INSIG1, LRRC34, SLC1A6, ITIH1, RANBP9, MON1A,
RPSA, TGFBRAP1, SMARCA4, UBA7, PAEP, DLX4, METTL23, LYSET, FAM78B, DPCD, TCAF1, ING2, ZNF169, SIGLEC1, FAM9B, FICD, PPP1R12B, NGDN, ARHGAP12, AIG1, ZNF232, CNGA3, SAMD3, ASAH1, TRIM15,
SIRT2, NCAPG, BPGM, CCT5, OTUB2, SYTL4, NHLRC1, LRPAP1, CDKN1C, NFAT5, CHP1, RMND1, SERINC1, CMTR1, TEX22, RSF1, CLEC3B, XKR9, TMEM114, TESK2, ANK3, HCFC2, PIWIL2, FBXO48, ASB7,
CLIP3, SIX1, RNASE4, NMT1, TCF7L2, CABLES2, TLE5, RGS16, GDNF, TRIM46, PEAK1, RBM23, SLIT2, MAL2, ACAT1, KCNH5, ZNF879, DTWD1, MYD88, KCNB1, RHEB, ZNF281, TRAF4, CMTR2, SLC25A51,
KMT5C, METTL25, SSPOP, TSPEAR, SLC35F2, TFG, TTL, BTBD10, OLA1, ZNF398, TRAPPC2B, ROCK2, NCALD, PNPLA8, APLP1, ELF3, PDCD5, ATAD2B, TMEM250, CHST2, IGF1R, INMT, MTMR12, PAQR8, STAT2,
SLC38A10, PXT1, BIRC6, PCBP3, ZNF786, PFDN1, IFT81, PDCD6, KATNA1, CCDC42, PDLIM4, IGLV3-22, MAP3K8, KIAA1549L, CPSF6, EFCAB13, LEMD3, BYSL, KLK11, GNL2, NAPG, PLAAT1, PBX2, TIFA, AFF1,
WDR53, EIF2B3, DHRS12, NSDHL, PLEKHB2, ZHX2, PPFIBP2, ATG13, MCCC1, PRSS53, ABI2, MICU1, LOC645967, POLE4, SRSF6, TNFRSF21, NCAPG2, FAM110A, ZNF7, ZBTB45, FAM20A, CFAP97, ADAR, IYD, SSR3,
MPV17, NFAM1, CCNB1IP1, CCL15, IL5, ERP44, CHD2, DSCAM, LSM3, TTLL3, FLYWCH2, CYB5R1, NEU3, GCSH, ZNF667, SEC24A, RCN3, ADGRL1, TMEM231, TFAP4, RAN, SWAP70, ARL2-SNX15, HECW1, METTL25B,
EPPK1, AKR1B1, ITGA2, MITF, MSL3, ADISSP, GPR146, RETSAT, FDXR, ATP6V1B2, MICALL2, ETV6, CLTCL1, BRD9, RUNDC3B, GSK3A, HNRNPDL, PSTPIP1, BSN, TAF7, LPCAT3, ARFRP1, GPT2, L2HGDH, GNG7,
KAT14, AQP6, RBMXL1, FBXO5, KRIT1, RARG, WFDC1, KRTCAP2, PCDH17, OGFOD3, CNN3, ITGA7, SLC25A11, AGBL5, CHFR, FBXO6, SIGLEC8, NID2, MCRS1, ZC3H18, LPIN3, IK, RGS5, DNM2, WDR41,
DHPS, ABTB2, NBEAL1, LCMT2, IARS2, ZFP91, PACSIN3, PEX19, TSSK3, CAST, ZFYVE21, PLPP1, ZNF788P, ACTR3, SEC22B, HOXC13, DDX43, SAFB, SHC4, MRPL38, DNAH7, CHTF18, NAA50, CNTN6, H3-3A,
CUTC, LMAN2L, SCYL3, SF3B1, ABCF3, ZDHHC11B, TFAP2A, SHANK1, TMEM186, NSUN4, NOS1, PGS1, HECTD2, CCDC61, RANGAP1, ZDHHC1, STAT3, TDRD10, MAFF, AP5Z1, HAVCR2, SIK2, MAX, BAG3, IRGQ,
CYB5A, GRN, FGF22, MINPP1, TMEM108, TOMM5, BLTP2, SLC38A1, CATSPERD, STYXL1, WRAP53, KIAA0930, PHF21A, SPG11, PROSER1, PRPF38B, BAG6, RWDD3, CNR1, TSC22D4, CCKBR, DNAAF9, NCOR1, OSTF1, ARIH1,
TCTN3, SACK1H, FRA10AC1, EVI2A, TWF2, FAAH, RABGAP1L, SIRPA, UNC93B1, C2CD2, COX5A, POLR3GL, CREB3L4, TLE4, MED4, TMEM254, PIAS4, CDK2AP2, BSCL2, TRIM68, MRPS34, U2SURP, RNF157, FBXO38, SRCAP,
EGLN2, SFT2D2, ELAVL3, AQP5, PIMREG, ARID1B, INTS4, BLM, FAM169A, TMEM170A, MCU, FRMPD1, ZFAND4, UBAC2, NCLN, FSCN1, PGGHG, ZFYVE28, INO80, RTN2, ZNF563, HSP90B1, MYCBP, GPSM2, SOCS4,
H2AC12, TGIF1, UTP15, ASGR2, ARHGAP39, HEY2, PRKAR1B, FOXA3, NAA25, NR0B1, KRTAP10-4, LRRC14, TMEM43, RBM7, BCL9, TMEM145, DNAAF11, HDAC10, C6orf52, IQANK1, TMEM41B, MBD2, IGFBP5, C8orf58, IL17RC,
PPFIA3, NECAB3, B9D1, LANCL2, AMPD2, SERTAD2, SFXN4, CYP11A1, AHNAK2, GTPBP10, MAGED2, CHMP1A, FAH, KLHDC8A, CCDC15, PLXNC1, LIPA, FAHD1, SYT10, TRNT1, CEP350, HSD17B10, ZNF548, CEP83, MORC3,
KRTDAP, CPN2, PACS1, ZNF473, FBXW5, APBA1, PWWP2A, ZNF214, KXD1, ABL1, EEF2K, PHPT1, ACY1, ZDHHC5, C9, SNRK, YWHAZ, ODC1, SHC1, CPEB3, UNG, SLBP, ENPP2, ADM2, TASOR2,
MAPRE2, SNRPA, EVI5L, ADGRB2, GH2, SLAIN2, ARHGAP4, IMP3, GRAMD2B, NDUFAF8, CCDC90B, MAEA, SYPL2, SSBP2, ATP10A, PCNX4, SLC11A2, SRSF1, TUBB3, PSAP, KNTC1, BCL2L12, TRAJ43, GAB1, MANF,
RPA1, CHRNA7, PSAT1, CNTN4, UBE2F-SCLY, NHP2, PPIL4, STRAP, CARD11, DNASE1L1, CKLF, RNF166, GAL3ST1, RHOBTB1, SLC75A1, LTF, CRTC2, SLC4A7, CDK4, RAB40B, ACO2, KCNK9, CPT1B, UQCC5, PKIA,
BMP2K, TUB, COL6A1, SLC6A5, NUDC, MUC1, MTFP1, ETV5, ATF7-NPFF, ITGAE, VWA3A, HOXC9, MYO1C, FBXL17, HMGN2, SEPHS1, NUP88, ODAD3, CRHR1, SYN3, ZFHX2, RPL37A, CD55, MNS1, KLRC1,
ASF1A, SNX15, TRIM33, FEZ1, ABHD11, CCDC146, ELOF1, THAP3, SLC71A1, ANKRD37, C12orf76, CDKL3, CCDC87, PSMD9, ATG4C, SH2D1B, PNPO, NUDT2, HSPA14, PABPC1, BRIX1, DAGLA, TPD52, MFGE8, TGM7,
PRC1, EXOC6B, SLC2A8, CSTF1, CHMP5, CLK4, RARS2, C8orf74, ZNF107, COL1A1, CSNK2B, MAT2A, CEBPG, SECISBP2, ASPHD1, ELAVL2, TGDS, BAX, MAN2A1, IRGM, FASTK, FAF2, ZNF574, LPXN, KLHL3,
DDX41, RBM12, SLC30A5, TMEM101, FNBP4, INKA2, CD53, BOLL, NCSTN, EGLN3, ZNF225, CHRM1, BPIFB6, POLL, CREBBP, PHYHD1, MADD, THBS3, TOMM34, C6orf62, ZNF784, YLPM1, TPM1, RPA3, TECR,
COMMD2, BPIFA1, DMWD, EIF3B, TMEM38B, ZNF613, OGA, PPP1R16B, NT5DC2, SLC31A2, SERTM1, CRYBB2, HAUS3, ATG2B, BMAL1, DOK4, REEP2, FDXACB1, APOBEC3A, ARSA, TSHZ3, CCNK, SYF2, EPS15L1, BAZ2B,
TRPM2, RAB33B, ADIG, NRSN1, ARMC10, SACK1F, TRAPPC6A, TMEM167A, H4C1, PEX11B, LMBR1, RAB26, TNFSF10, GLYCTK, FUS, RNF38, KIDINS220, HINFP, SEMA3C, RNPS1, IER5L, F7, ITIH5, MEIS2, LRRC8A,
UAP1L1, ACTB, LRIG1, PRR14, SLC22A13, DYNLL1, CCN1, GRAMD4, KLHL7, BACH1, ZNF385B, NSUN6, CCNJL, ZFP69B, NELFA, EFHB, BOP1, CYP2U1, RCC1, TMEM115, OSBPL5, ZNF136, TNP2, CENPU, RIBC2,
MROH7, SPECC1, TBC1D1, FGF19, ZMIZ1, P2RY4, NLGN1, GLDC, SRSF5, NUBP1, CYB561D2, TMEM204, HHLA2, BRD10, ZNF23, PRKCI, MRPS26, TNFSF8, ZNF70, BRF2, ARPC4, YPEL3, SLC30A10, PPWD1, STYK1,
TENM4, WNT1, MORN1, HEPH, CACNA1E, SEZ6L2, CFAP206, RBM26, MYORG, SLC66A1, PPP1R3E, GLOD4, TTC9, USP10, SLC6A2, KATNB1, PLSCR4, RAI1, AHSA2P, UQCC1, DNASE1L2, ATPAF2, WDR7, SYT8, DESI2,
TPGS2, TRIOBP, TCF7, ARFGAP1, CNBD2, CUL4B, CCDC171, RFT1, MMP1, CWC27, PRELP, HNRNPH2, ZSCAN20, KAT2A, LZIC, KIF18B, ALG3, SLC2A4RG, KIF19, ZBTB7B, H2BW2, KIF20B, PCDH19, TMEM147, UHRF2,
ABTB1, MATN2, EMC1, PTCD2, PSME2, DDOST, REXO1, PRSS46P, TOR3A, BEND6, GPHN, PROSER3, CEMIP, GIN1, SLC38A2, CCND3, IQCK, SLC6A4, SIGMAR1, NADK, DHX57, HELB, PPCS, TEX2, DET1,
NOLC1, OFCC1, KIAA1217, ZNF774, RPL26L1, GPX1, KDM4B, NXT1, CDK3, ERI1, ECRG4, MST1R, ZNF721, SREBF1, MPC1, COL9A2, POTEH, U2AF2, LRWD1, SLC9A3, ZNF75A, YME1L1, RNF43, RNF40, CPD,
FXR2, MRPS17, UBE2D4, ZRANB2, RFX2, H2BC13, TBC1D23, SEC24C, MTDH, TBCE, SFXN3, DENND5B, MCMBP, RPL13, POLA1, MGAT3, RRP8, RNF138, DCAF1, SPACA1, PRKCSH, HHIPL1, FITM2, UBE2H, TERF2IP,
SUSD2, PSME3, AJUBA, LDLRAP1, SLC39A14, METTL16, ZNF146, GPR3, ENHO, RBM15, NDUFAF5, GAD1, PGAM2, PAAF1, CAP1, ALKBH7, UBQLNL, OSBPL1A, RBL2, MAN1A2, IFT25, BCAS2, TRMT6, MRPL10, SMU1,
TXN2, PLXNB3, GPATCH2, MFNG, DR1, ARVCF, COPS3, MAPK6, CHRNB2, OSCP1, PHF12, CNIH1, FHIP2B, DNPEP, ATL2, SLC25A19, DSN1, RNFT1, TMEM170B, SPATA24, PPIB, FCF1, ID2, AURKC, GTPBP1,
ASPG, MS4A8, CCNQ, CD72, SEMA3D, USP39, NDUFA10, AIRE, BTN2A2, BCL2, RHBDF2, FA2H, PPP1R9A, ZBTB44, CFB, HLCS, PPP3R1, CCR3, BPNT1, CHIC2, RIMOC1, ERCC2, MLX, SLC66A3, DYNC2I2,
PDLIM5, PAXIP1, SERPINI1, ERH, GNE, MTHFD1, CADM1, ELP2, ILKAP, RABGGTA, POLR2J3, FBRS, SPTBN2, WHRN, NRXN1, ZSCAN5A, TMTC1, DTYMK, KRT14, ABHD1, SLC25A40, KRT74, GNAI2, STXBP5, PMM2,
KBTBD6, SBSN, TMEM198, MRPS16, TAF8, RPLP0, FLVCR1, NDC1, MTIF3, SNAP23, CCDC181, ZMYND8, ATXN7, ABHD14B, TMEM63A, PIGC, ZFYVE26, MOG, IDE, UPF2, FRRS1, FANCD2, PQBP1, CYC1, MRPL17,
SMTN, NAA38, HUNK, OPA3, DDIT3, TMEM234, HORMAD2, FMNL3, ERV3-1, SEPTIN3, CYLD, FBXW4, WDCP, MEGF11, YARS1, HCFC1R1, ARHGAP25, TTC24, SLC68A1, FNDC5, FAM182B, REL, C9orf43, MAST2, PAPOLG,
PLPPR3, NOC4L, GRIK5, TFF1, MAOA, PNMA8A, FMO3, RPS27L, CNNM1, NDUFS3, TRAPPC9, CCDC88C, NTHL1, SLC11A1, RDH13, UBE2A, PRKDC, MARF1, RPL27, AVPR1B, EEF1E1-BLOC1S5, PTPRS, HABP4, CUEDC2, RWDD1,
SYT1, SPATS2L, ZNF302, S100A2, CA7, FAM156A, UGT3A2, TEX51, EREG, HMMR, TNFAIP8, LPCAT4, LURAP1L, IFT80, TARBP2, DDX46, GTPBP8, RARA, RPTOR, UTP18, FAM234A, ADGRG3, USH1C, LZTS3, C1orf50,
PNKD, WASHC2C, RNF126, ACBD3, HBQ1, TTYH1, ZNF839, CYB5R2, USP40, ZNF557, CLCN2, ZNF585B, LYSMD3, TTC3, ALKAL1, RDH12, ZNF440, AATF, NEMF, ARPC5, SLC48A1, ASH2L, SEMA4B, CKB, ZYG11B,
COMMD8, KIAA1755, PDAP1, APP, NAMPT, ESM1, HMGA2, RABEP1, BZW1, AZIN1, LSM14A, ACSL6, ACKR2, CACNA1D, HNMT, PRELID2, DDX42, ZNF341, TARS2, IL23A, VAMP4, PTTG1IP, EARS2, PSMD2, CFAP73,
TUBB4B, RANGRF, UPB1, CTTN, TEDC1, DZANK1, HMG20A, KCNIP1, PRKACB, NOL4L, CARM1, TPSB2, CNEP1R1, RACK1, BNIP1, LAMB3, WDR5, MTNAP1, SETBP1, LRFN4, S100A1, CRY1, MAFK, RBPJ, PPP2CA,
HNF1A, MBLAC2, TMBIM1, AKAP19, RAB7B, NDUFV3, MKRN1, TCF19, PPP2R2D, ALK, TKFC, ALDOC, PCSK9, SUGP2, RNF223, CDH4, EIF3H, SMYD1, KIFC2, C3, TUT4, GPR176, ZNF681, CCNL1, RPL18A,
RPS20, SPOCK1, NEU4, RAB1A, GALNT13, RPL35A, PIK3IP1, TIMP2, ANO2, RAD17, ZNF707, MOB3A, FOXA2, KLF4, ACADVL, GABRA5, ROMO1, PTPRF, EIF4A3, TNIP3, PHLPP1, CFLAR, GNAI1, TXNIP, FLNC,
CTNNBL1, BCAN, PRDX6, TRUB1, RCC2, PAOX, DYRK1B, SRSF11, EBPL, ROM1, MTA3, MRPL50, BRMS1, PGPEP1, ARHGAP24, SPOP, CCDC184, RIOK1, ESRRA, LYPLAL1, ZSWIM9, RASSF4, TSEN34, TMEM200C, RPUSD3,
NRXN3, RBBP5, SHOC2, PGBD4, TOX4, BMP6, ARL1, LTB, OSBPL8, SLC6A6, RAB11FIP3, DIPK1C, CD37, FJX1, LTBP4, GRIN2B, ZNF644, MOCS3, CTBP1, SCARB2, NEK2, RBFOX3, XYLB, TCEANC2, PSD,
SUPT7L, DGKZ, ZFYVE9, LARP4B, SEC63, PANK1, AKAIN1, ZNF500, TRIM29, LENG8, NPM3, OR4A16, SPIN1, HES4, PPAN, RPS6KB1, ZNF257, RBM47, M1AP, OSCAR, USP7, ATG16L2, COX17, ZNF672, PVRIG,
DNAJC16, ARHGEF3, NMRK1, REST, ZGLP1, RAB11B, RPA2, ATP5F1D, METTL1, GAS6, ZBED4, PRKN, WFDC2, TEX10, MACIR, PIGBOS1, USP3, YIPF1, PRRC2C, CTR9, RMND5B, HSF4, KLC3, ALDOB, FRAT2,
PIK3R6, WDR86, NPFFR2, SYCE2, RRAGD, SLIT3, INPP5D, QRICH2, IMMP2L, BAD, MRPS18C, CCDC93, C1orf216, SKI, PSRC1, LCE4A, FGFBP1, TPST2, TRPM3, HIPK2, SRP9, COPS5, TTYH2, LAT, ADGRB1,
PHF20, GFOD2, GALK2, TSHZ1, WDR47, USP34, GGNBP2, ASMTL, MZT1, AMIGO2, MINAR1, NR2C2, CALD1, FKRP, TRADD, MMP19, NUDT21, SMIM12, EEF1G, BRF1, BOD1L1, INSR, STRN, MTCH2, C19orf73,
BECN1, NUDT9, TTPAL, ZNF2, EIF2AK4, DAPK2, ZNF841, NDC80, FAT2, IL2RB, PARP3, TMEM219, MAN2B1, CCDC69, PPP1R12A, RGL3, CNTNAP2, ADAM10, HSD17B11, SMCR8, CSNK1G3, SFMBT1, AQP7, GSPT1, TRAPPC5,
ULK2, SPOUT1, DOCK4, RCCD1, C1QTNF4, BCAS3, PCMTD1, PTDSS2, TMEM14C, ERRFI1, C1QTNF3, TMEM72, ZNF92, SLC6A13, SLC36A1, TENT2, FBXO31, SPATA33, ARHGAP23, SPATA7, RARS1, MED25, SIL1, CD3G, DAPL1,
ZNF324, TSEN2, RIN3, PRCD, LYRM4, PRSS22, BCL2L13, PIGX, ATP5MG, ZHX1-C8orf76, TMA7, PPOX, ACOX1, GPAT3, GMPS, SCAMP4, GALK1, EVC2, ADAMTS6, AP4S1, SLC17A5, MROH2A, CBX8, FAM131B, RHCE,
L3MBTL4, STAR, EPS8, KIF5B, NEXMIF, DENND6A, ATL1, HECTD3, ZSCAN16, TINAGL1, CLXN, RB1, RPL37, TXNDC9, ACBD5, EIF5B, CDK18, PCF11, TXNL4B, DST, CMAS, ZNF584, PTPRJ, EIF4G2, EIF3K,
PARP9, ATP13A3, DYNLT2, TANGO2, SLC10A1, ZC3H8, DHX9, CYB5D2, IL11, GLS2, MAP4K4, SNAP91, ATF3, LRAT, CEP192, AURKAIP1, CACNA1H, CSF2RA, SACS, NXNL2, NUP54, BIRC3, AP2S1, TRAPPC3, ANG,
TEF, DCTN4, TP53I13, LYPD5, TIMM10B, SLC25A22, RCC1L, NCKAP1, TM4SF4, MRPL27, ANK2, SLC19A2, PGAP3, EXTL3, CDPF1, C10orf143, LRATD2, HERPUD2, BBX, ACVR1, TRPV5, TRIB2, ZBTB38, SLC15A2, HEBP2,
SRGAP3, SETD9, SLC46A3, MLKL, RBFOX2, MAPDA, NAA60, ETV1, YY1, KBTBD4, GPR160, SLC22A16, NSL1, ARHGAP28, HACE1, CEP19, KLHL8, SLC12A7, SPCS3, HNRNPC, STAM, TTLL5, TKTL1, RNF123, TTC27,
ZNF263, DNAAF19, PPP1R37, PER2, SLC5A10, ZNFX1, ATP13A4, OAZ2, KCNQ2, GRSF1, ACOT12, MRPS27, PARM1, YWHAE, MRPL30, YIPF3, RTN4IP1, SYNJ2BP, AHCY, ZFC3H1, ETNPPL, MAP2K3, TAF6L, GFER, RNF152,
ITGA5, ALYREF, DYNLT3, ORC4, FAM219A, MGMT, ARFGAP2, STAU1, GLP2R, WASHC5, ZFHX3, FOXP1, LDB2, COPRS, PTP4A1, CBX7, B4GALT5, GOLGA1, GK2, CDAN1, ANKRD49, AIRIM, PITPNA, DSE, SAE1,
KARS1, FCRLA, PRDX1, PIN1, IGFBP4, MSH2, LAMB4, PTCH2, ANKRD6, KCTD11, RSRP1, RNF212, SYT9, OPA1, CALCOCO1, ABR, DCAF6, CLTA, SMC2, GALNT11, IPPK, TMED2, MZF1, DCAF8, ORC2,
NDUFA3, FEN1, MRLN, PFDN5, CLEC4A, CHTOP, NCAM1, ITFG1, DDX52, PRDM4, STXBP5L, ITGA4, MROH6, ELP4, IGSF8, TRAF6, CCDC159, SLC17A7, PAFAH2, CRNKL1, AP3M2, MAPRE3, PLEK2, RBM39, APOM,
ARMC5, TSFM, COX7C, P2RY11, AGAP2, VRK3, VPS13D, VIM, PSMB3, LAMA4, SEH1L, PXDN, RAP1GAP2, EIF4A1, ILK, USP4, RALY, CHERP, SNRPD1, DDX50, TSPAN5, TPT1, OAZ1, CALM2, ALDOA,
FKBP1A, POM121L12, NCAM2, CFAP96, CBARP, CASP2, EMC9, GPR15LG, TMEM18, SYP, SLC52A3, PSTPIP2, HOXA13, DOP1A, PHF23, NBPF1, SPAG9, YBX3, VGF, FSTL1, VPS35L, INO80B, FAM222B, PRELID3B, DIPK1A,
IPO4, CIAO3, KLF15, TDRD7, NAT10, PSMD8, TICAM2, NHSL2, TBX4, WDR82, SLC22A17, PPP1R1B, RPS10, STH, SPAG1, OS9, ITGA11, ACP3, C19orf18, UNC45A, LSM8, HOPX, AASDHPPT, HTR1F, PARP16,
EML2, MTG2, AAGAB, MAP4K2, IVD, GAPDH, VPS8, HMGXB3, UPP2, RASGEF1A, SPG21, VPS33A, CLU, SV2B, CEP85, CLCN3, LRRC74B, ATG101, KRT5, SEC16B, PTBP1, FAM81A, HLA-A, KIFC3, KRI1,
C1QA, ACOXL, TTLL9, IFNAR1, RPL22, DHX33, ATRAID, SGSM1, YWHAQ, ARHGAP33, MAP3K11, NKTR, ATP6V0E2, LRRC46, ARRDC2, NRXN2, CXorf38, LMO7, TMEM70, NECAB2, WASF2, KDM3B, SLX4IP, IRF2BPL, GMCL1,
PROCA1, SCAF1, MIIP, MYL11, SLC35A1, ZNF8, R3HCC1, RPS27A, MXD3, FAABTP, AGMO, INPP1, KIAA1671, BPIFB4, VTI1B, CDNF, CYFIP1, TRA2B, SERP1, SNX27, OVOL1, POLR3A, PTPN9, GRHL1, HSD17B2,
CDK5R2, ZIK1, KICS2, SCOC, PTPN18, LIG4, PPARA, EPHA3, PDGFD, TIGD1, FZD2, ABCA7, APMAP, DBF4, SOX8, ARMH1, PYGM, FGFR2, MAP4, NECTIN4, MDN1, LAMP1, DHX37, CASP8, TRMT1L,
RSBN1L, SNAP47, SLC25A23, CSDC2, HPS1, TSPAN15, GUCY2C, EMC4, TXNDC8, KMT5A, POU2AF1, HMGCS1, SUN3, TBC1D14, SPHK2, CRYGS, PLA2G15, FRMD8, ATF1, GTF3C4, CHGA, CD6, NUTF2, CCDC51, GPS1,
PLXNB1, RRAGC, ALDH16A1, FKBP4, NPAS2, MICB, RPGR, LRR1, MCUB, DMXL1, RAD50, CAMK2N1, RAB39A, CAMLG, RPL8, MAN1C1, KERA, SMS, CELF1, SLC25A39, OGN, RIPOR1, FBXO21, TSNARE1, RRN3,
EPHB3, ARHGAP45, S100A14, OTUD7B, C17orf75, PLXDC1, B4GALT2, NELL1, SESN3, HP1BP3, PACC1, STRADA, RNF13, INSC, MAP1LC3A, CTSH, NDRG1, EPCAM, TRPV3, GPR137C, IFNL4, ABCA3, TADA1, IL31RA, KLK2,
DYRK2, NAT9, GYS1, TPRA1, C1orf35, UBN1, RPRD1B, CBLB, MTMR1, DPH5, TRAF3IP2, DOLPP1, SDHAF2, PMFBP1, TRUB2, MRPL48, RIOX2, KLLN, CENPT, GNB3, NEMP1, RAB18, DNAJB1, FRMD4B, PKN1,
THOP1, CDK11B, USP9X, MED30, GAA, IMMT, JDP2, PIP4P2, MAFB, LGR5, NIPA1, CLEC2D, PRDM8, VSIG10L, TMC2, HIF1AN, ART1, MECOM, AP5S1, LVRN, GNA15, TIGD3, TBC1D22B, NRSN2, STK36,
PAGE2B, SUPT20H, LYNX1, WBP2NL, CZIB, FGD4, RNF139, BRPF3, GSC, SUPT5H, IGLV1-40, AUH, FAM237A, STYXL2, TMEM87A, CFAP65, RPS18, C1QTNF6, GCC2, SRPRA, PRKAG3, MED6, SSRP1, MEX3D, DEFB115,
IGFL4, CKS1B, ZNF560, SMOX, UBE2M, TMEM129, CCER2, OAT, SLC60A1, UFL1, TBL3, IFNAR2, H2BC9, LMNA, USP49, PSME1, HDIP1, P2RY6, HDAC5, COTL1, HKDC1, GPSM3, CA5B, WDR74, SORCS1,
C19orf48P, ASL, RNPEP, AGK, KCNN3, TOM1L2, CLPS, PLPPR1, RASSF1, PKDCC, SNX11, APBA2, UQCC3, UCHL5, SLC2A11, ATP6V1H, ARHGEF2, RND2, MPC2, CYTH2, NR2F2, MED9, AREL1, LAMP3, SLC16A6,
SARS2, SUSD6, SPI1, SRPRB, ZNF736, PIPOX, KLF16, P4HA2, AGO1, IKBKG, NEFM, ARHGEF4, BFSP1, PAWR, DRG2, ZNF491, MAP2, SERTAD1, MUC5B, USP21, RNF41, DUSP8, EGR1, ULBP1, GATD3B,
RALYL, HS2ST1, CDKAL1, DEFB116, RHBDD1, DHX15, HMBS, DTNBP1, MBD5, IL17RD, MCM7, MRTO4, FTSJ1, ESF1, RUFY4, PTPRU, TOMM40, PLEKHA5, ZFAND3, CMTM7, NPAT, VSTM2L, USP36, AFMID, ETV4,
MYH7B, NUDT16, ZDHHC3, MAGI3, ELOVL1, NR1H2, EIF3G, KLF17, RMC1, RERG, WDR33, TTC31, HCFC1, H2BC15, RBM6, SOX12, ELFN2, NIPSNAP2, DOHH, RC3H2, P3R3URF-PIK3R3, KDM4F, SMIM10L1, SLC30A6, ACOX2,
TKT, DDX47, REM2, CDIPT, ZNF678, TMEM59, BCAR3, QPCTL, TRBV7-1, COX15, HOMER2, COPZ1, EHMT2, DLD, RPS6KA4, PYCR1, NDUFA5, RORC, ZYX, PPM1N, LILRA2, PEX2, ZC2HC1A, YIPF6, NUCKS1,
P4HA1, GSTCD, PI4KB, ANKDD1A, AKTIP, TRAPPC2L, BTLA, MED13L, RITA1, MAPKAPK3, GLYR1, ATP2C1, SENP6, CCL17, SPATA17, CTSA, LMBRD2, LCTL, TSC22D3, COMTD1, CBFA2T3, VPS26C, CIDEB, ECI2, CKM,
BGLAP, FOXP4, CDYL2, FZD9, RBM4B, GLRB, PLEKHA7, PPP1R14A, VAMP2, SPOCD1, TRMT44, TLX1, MTSS1, IGHE, CDC14B, LNPEP, STYX, ELOC, FARSB, PLAT, ZDHHC16, CEP120, DOK5, DIP2A, ZFAND6,
CCNA2, CYP51A1, ISYNA1, TMEM229B, PKNOX2, LMTK2, SAA2, PRMT1, HINT1, ALG2, ASTN2, HSPD1, KRT7, PTPDC1, HSPA1B, PRKD3, FAM13A, CFAP97D2, TSEN54, TOMM70, ZMYND12, LSS, ZNF782, KATNIP, VWA8,
MTMR11, NREP, MAP4K3, DHX38, RPRD2, TUBGCP2, MAP2K4, SPAG8, YTHDC1, TRIM45, TRIM40, ATG9B, NAB1, GMPPA, PIP4K2A, APPL2, PLK3, USP2, ZNF585A, SLC25A44, SLC25A18, GNAZ, USB1, C22orf42, TSPAN1,
WHR1, PLXNB2, HSP90AA1, COX7A2, MYG1, ZDHHC6, RSAD1, SNRNP25, RNF121, SRR, STK11IP, RFPL3, CCDC88A, MEP1A, THRA, C12orf43, NOP56, DRG1, TOX2, TEX264, DCAF4, UBE2D1, MARCHF7, KHK, STK32B,
CASP9, MEI1, CALR3, LIMD1, SSPN, GLYATL1, ABCC3, ZNF10, MAP3K20, BAIAP2, EID3, VAT1L, PCLAF, C1orf174, PLCB1, NSUN3, NRG2, KYAT3, EFL1, PPP1R13L, TERF2, NINL, PCNA, ISY1, MTMR7,
SAMTOR, KAT7, UBE2D2, HTRA1, MRPS14, PXMP4, TBK1, PNO1, MTMR3, GET4, SETD6, PLEKHM2, EEF1B2, SRD5A1, PRICKLE4, FGR, UQCC4, NPNT, HACD2, SPMIP8, RABAC1, ALKBH4, NLK, ARPC2, PDGFB,
PRIMA1, SINHCAF, BCR, GARNL3, GRPEL2, CARD19, ZNF268, DCAF10, MLST8, TP53I3, DGLUCY, STUB1, RFC2, VSIG10, ZFTA, VWDE, PGM1, VKORC1, CASP7, NEDD9, SAXO6, C1orf226, FAM161B, THUMPD3, OXR1,
MIA3, RCBTB1, QARS1, SEMA4A, VPS37D, PPARGC1B, NDUFS6, ZC3H14, APOLD1, WDR19, CASTOR3P, KCTD5, ZCCHC17, TMPRSS12, MACROD1, NR3C2, PDXDC1, ACAD9, MMP11, PSMG3, KDM2B, GTF2H4, GFI1B, CSNK1A1, ZNF292

Transcription factor: CLOCK (clock circadian regulator)
